Organism: Homo sapiens
Source: miEAA, miRWalk Diseases mature

microRNAs (5):
hsa-miR-1-3p, hsa-miR-133a-3p, hsa-miR-133b, hsa-miR-9-5p, hsa-miR-199b-5p

microRNA set: Heart Failure
